Ptpn12
Mus musculus, miEAA, miRTarBase mature

microRNAs (2):
mmu-miR-124-3p, mmu-miR-149-5p
